PMC10361908-10120 2023 1395 MOESM7 ESM.pdf-8-ENSG00000129173 E2F8
Homo sapiens, Enrichr library Rummagene transcription factors

Study: PMC10361908
Set type: gene sets mined from supplementary tables of open-access papers
Resource: https://rummagene.com/

Genes (32):
DHX58 SEC14L5 CYP2E1 RPS16 GINS2 AOC2 LRP3 TRIM21 NCAPG DNHD1 APOE ALLC GAMT CACNG6 RHOBTB2 PCDHGA3 PCDHGC5 CARD10 CCDC62 PLVAP CHSY1 COQ3 ERI1 PCDHAC1 PKDREJ
RAP1GAP2 GDF15 GADD45G CERS4 KRT15 TYMP SCML2
